Relations of Homo sapiens ACAP2 in MSigDB transcription factor motif sets, through Pathway Commons

ACAP2 has its expression controlled by AR; LEF1; SP1; STAT6.